Structure: V2L.papp
Species: Caenorhabditis elegans
Database: WormBase anatomy annotations
Description: post-embryonic cell of pedigree V2L.papp
Identifier: WBbt:0007407
Parent terms: is a post-embryonic cell

Genes expressed here (1):
- lin-42 (PAS domain-containing protein;Period protein homolog lin-42): WBPaper00003729
